THYMIC PROGENITOR TCELL GT THYMIC DP TCELL
Homo sapiens, SignatureDB (Staudt laboratory)

Genes (29):
ARMCX1, RHNO1, RUBCNL, FAM241A, CFH, CISH, CTNND1, FXYD2, GSTM3, GUCY1A1, HES1, IFI44, IFI44L, JCHAIN, KCNK17, MDFIC, MEST, MPEG1, PLAC8, PRKCA, RGPD1, RGPD6, RRAS2, RSAD2, SCN3A, SELL, SOCS2, TLR7, TNFSF4
